Organism: Homo sapiens
Source: MSigDB 2026.2.Hs, Reactome pathways

Members (78):
ABL1, ABRAXAS1, APBB1, ATM, BABAM1, BABAM2, BAP1, BARD1, BAZ1B, BRCA1, BRCC3, CHEK2, EYA1, EYA2, EYA3, EYA4, H2AX, H2BC1, H2BC10, H2BC11, H2BC12, H2BC12L, H2BC13, H2BC14, H2BC15,
H2BC17, H2BC21, H2BC26, H2BC3, H2BC4, H2BC5, H2BC6, H2BC7, H2BC8, H2BC9, H3-4, H4C1, H4C11, H4C12, H4C13, H4C14, H4C15, H4C16, H4C2, H4C3, H4C4, H4C5, H4C6, H4C8, H4C9,
HERC2, KAT5, KDM4A, KDM4B, MAPK8, MDC1, MRE11, NBN, NSD2, PHF6, PIAS4, PPP5C, RAD50, RNF168, RNF8, RPS27A, SMARCA5, SUMO1, TP53, TP53BP1, UBA52, UBB, UBC, UBE2I, UBE2N,
UBE2V2, UBXN1, UIMC1

Gene set: REACTOME_RECRUITMENT_AND_ATM_MEDIATED_PHOSPHORYLATION_OF_REPAIR_AND_SIGNALING_PROTEINS_AT_DNA_DOUBLE_STRAND_BREAKS
Recruitment and ATM-mediated phosphorylation of repair and signaling proteins at DNA double strand breaks
Exact source: R-HSA-5693565
